GO term: regulation of synapse organization
Species: Xenopus tropicalis
Database: Gene Ontology annotations
Description: Any process that modulates the physical form of a synapse, the junction between a neuron and a target (neuron, muscle, or secretory cell).
Identifier: GO:0050807
Synonyms: regulation of synapse organisation; regulation of synapse structure
Parent terms: is a regulation of cellular component organization; part of regulation of synapse structure or activity
Regulates: regulates synapse organization
Child terms with annotated genes: regulation of synapse structural plasticity (1); regulation of synapse assembly (40); regulation of presynapse organization (1); regulation of postsynapse organization (18); regulation of neuromuscular junction development (4); negative regulation of synapse organization (1)
Aspect: biological process
Evidence codes: IBA biological aspect of ancestor

Genes annotated directly (3):
- cttnbp2 (cortactin binding protein 2): involved in, IBA
- camk1 (calcium/calmodulin-dependent protein kinase I): involved in, IBA
- sparc (secreted protein, acidic, cysteine-rich (osteonectin)): involved in, IBA

Further genes annotated to more specific terms (55):
- abhd17a (abhydrolase domain containing 17A)
- abhd17b (abhydrolase domain containing 17B)
- abhd17c (abhydrolase domain containing 17C)
- amigo1 (adhesion molecule with Ig-like domain 1)
- amigo2 (adhesion molecule with Ig-like domain 2)
- amigo3 (adhesion molecule with Ig-like domain 3)
- arhgap22 (Rho GTPase activating protein 22)
- arhgap32 (Rho GTPase activating protein 32)
- arhgap33 (Rho GTPase activating protein 33)
- arhgap4 (Rho GTPase activating protein 4)
- arhgap44 (Rho GTPase activating protein 44)
- caskin1 (CASK interacting protein 1)
- ccdc141 (coiled-coil domain containing 141)
- clstn1 (calsyntenin 1)
- clstn2 (calsyntenin 2)
- clstn3 (calsyntenin 3)
- ctnna2 (catenin alpha 2)
- dbn1 (drebrin 1)
- dbnl (drebrin like)
- gp5 (glycoprotein V platelet)
- grid1 (glutamate receptor, ionotropic, delta 1)
- grid2 (glutamate receptor, ionotropic, delta 2)
- lin7a (lin-7 homolog A)
- lin7b (lin-7 homolog B)
- LOC101734770 (mucin-2-like)
- lrrc15 (leucine rich repeat containing 15 gene 1)
- lrrc24 (leucine rich repeat containing 24)
- lrrc4b (leucine rich repeat containing 4B)
- lrrtm1 (leucine rich repeat transmembrane neuronal 1)
- lrrtm4 (leucine rich repeat transmembrane neuronal 4)
- lzts3 (leucine zipper, putative tumor suppressor family member 3)
- mycbp2 (MYC binding protein 2, E3 ubiquitin protein ligase)
- negr1 (neuronal growth regulator 1)
- ntm (neurotrimin)
- opcml (opioid binding protein/cell adhesion molecule-like)
- pdzd11 (PDZ domain containing 11)
- ptpn13 (protein tyrosine phosphatase non-receptor type 13)
- rad18 (RAD18, E3 ubiquitin protein ligase)
- rtn4rl1 (reticulon 4 receptor-like 1)
- rtn4rl2 (reticulon 4 receptor like 2)
- sdc2 (syndecan 2)
- sipa1l1 (signal induced proliferation associated 1 like 1)
- slitrk1 (SLIT and NTRK like family member 1)
- slitrk2 (SLIT and NTRK like family member 2)
- slitrk3 (SLIT and NTRK like family member 3)
- slitrk4 (SLIT and NTRK like family member 4)
- slitrk5 (SLIT and NTRK like family member 5)
- slitrk6 (SLIT and NTRK like family member 6)
- srcin1 (SRC kinase signaling inhibitor 1)
- srgap1 (SLIT-ROBO Rho GTPase activating protein 1)
- srpx2 (sushi-repeat containing protein X-linked 2)
- syndig1 (synapse differentiation inducing 1)
- tanc1 (tetratricopeptide repeat, ankyrin repeat and coiled-coil containing 1)
- tanc2 (tetratricopeptide repeat, ankyrin repeat and coiled-coil containing 2)
- vps35 (VPS35 retromer complex component)
